X-linked intellectual developmental disorder 108
Xenopus tropicalis, Alliance of Genome Resources disease annotations

A syndromic X-linked intellectual disability characterized by global developmental delay, delayed walking, and poor speech acquisition that has material basis in hemizygous mutation in the SLC9A7 gene on chromosome Xp11.3.

Identifier: DOID:0111844
Synonyms: MRX108; XLID108; X-linked mental retardation 108
Parent terms: is a syndromic X-linked intellectual disability; is a X-linked recessive disease
Evidence codes: IEA electronic annotation

Associated genes (1):
- slc9a7 (solute carrier family 9 member A7): implicated via orthology, IEA based on SLC9A7 (Hsa)
